# dopamine biosynthetic process

Organism: Rattus norvegicus
Source: Gene Ontology annotations
Aspect: biological process
Evidence codes: IDA direct assay; IEA electronic annotation; IMP mutant phenotype; ISO sequence orthology; ISS sequence or structural similarity

The chemical reactions and pathways resulting in the formation of dopamine, a catecholamine neurotransmitter and a metabolic precursor of noradrenaline and adrenaline.

Genes annotated directly (8):
- Gch1 (GTP cyclohydrolase 1): involved in, ISO
- Ddc (dopa decarboxylase): involved in, IDA PMID:12703659; IEA; ISO
- Tgfb2 (transforming growth factor, beta 2): involved in, ISS; ISO
- Agtr2 (angiotensin II receptor, type 2): involved in, IMP PMID:20097214
- Th (tyrosine hydroxylase): involved in, IEA; ISO
- Dao (D-amino-acid oxidase): involved in, ISS; IEA; ISO
- Agtr1a (angiotensin II receptor, type 1a): involved in, IMP PMID:20097214
- Cyp2d4 (cytochrome P450, family 2, subfamily d, polypeptide 4): involved in, IDA PMID:19818757

Genes annotated directly: acts upstream of or within, ISO (4):
Gpr37 Nr4a2 Slc6a3 Snca

Identifier: GO:0042416
Synonyms: dopamine anabolism; dopamine biosynthesis; dopamine formation; dopamine synthesis
Parent terms: is a dopamine metabolic process; is a catecholamine biosynthetic process
Child terms with annotated genes: dopamine biosynthetic process from tyrosine (1)
